Curated Gene Ontology annotations of one organism
Evidence codes: ISS sequence or structural similarity

symbiont-mediated activation of host autophagy (biological process, GO:0039520)
- P33478 (Genome polyprotein): involved in, ISS

extracellular region (cellular component, GO:0005576)
- P33478: located in, ISS

host cell cytoplasm (cellular component, GO:0030430)
- P33478: located in, ISS

host cell endoplasmic reticulum membrane (cellular component, GO:0044167)
- P33478: located in, ISS

host cell mitochondrion (cellular component, GO:0033650)
- P33478: located in, ISS

host cell nucleus (cellular component, GO:0042025)
- P33478: located in, ISS

virion membrane (cellular component, GO:0055036)
- P33478: located in, ISS

Organism: Dengue virus 1 Singapore/S275/1990
